# MRPL40

Organism: Homo sapiens
Source: Enrichr library huMAP
Set type: proteins that physically interact with the named protein or belong to its complex
Resource: http://proteincomplexes.org/

Genes (41):
- MRPL10 (mitochondrial ribosomal protein L10)
- MRPL11 (mitochondrial ribosomal protein L11)
- MRPL12 (mitochondrial ribosomal protein L12)
- MRPL13 (mitochondrial ribosomal protein L13)
- MRPL14 (mitochondrial ribosomal protein L14)
- MRPL16 (mitochondrial ribosomal protein L16)
- MRPL17 (mitochondrial ribosomal protein L17)
- MRPL18 (mitochondrial ribosomal protein L18)
- MRPL19 (mitochondrial ribosomal protein L19)
- MRPL2 (mitochondrial ribosomal protein L2)
- MRPL20 (mitochondrial ribosomal protein L20)
- MRPL21 (mitochondrial ribosomal protein L21)
- MRPL22 (mitochondrial ribosomal protein L22)
- MRPL24 (mitochondrial ribosomal protein L24)
- MRPL27 (mitochondrial ribosomal protein L27)
- MRPL28 (mitochondrial ribosomal protein L28)
- MRPL3 (mitochondrial ribosomal protein L3)
- MRPL30 (mitochondrial ribosomal protein L30)
- MRPL32 (mitochondrial ribosomal protein L32)
- MRPL33 (mitochondrial ribosomal protein L33)
- MRPL34 (mitochondrial ribosomal protein L34)
- MRPL35 (mitochondrial ribosomal protein L35)
- MRPL37 (mitochondrial ribosomal protein L37)
- MRPL38 (mitochondrial ribosomal protein L38)
- MRPL39 (mitochondrial ribosomal protein L39)
- MRPL4 (mitochondrial ribosomal protein L4)
- MRPL41 (mitochondrial ribosomal protein L41)
- MRPL43 (mitochondrial ribosomal protein L43)
- MRPL46 (mitochondrial ribosomal protein L46)
- MRPL47 (mitochondrial ribosomal protein L47)
- MRPL48 (mitochondrial ribosomal protein L48)
- MRPL50 (mitochondrial ribosomal protein L50)
- MRPL51 (mitochondrial ribosomal protein L51)
- MRPL52 (mitochondrial ribosomal protein L52)
- MRPL53 (mitochondrial ribosomal protein L53)
- MRPL54 (mitochondrial ribosomal protein L54)
- MRPL55 (mitochondrial ribosomal protein L55)
- MRPL57 (mitochondrial ribosomal protein L57)
- MRPL58 (mitochondrial ribosomal protein L58)
- MRPL9 (mitochondrial ribosomal protein L9)
- MRPS18A (mitochondrial ribosomal protein S18A)
